Organism: Aspergillus nidulans FGSC A4
Source: Gene Ontology annotations
Aspect: molecular function
Evidence codes: IBA biological aspect of ancestor; IEA electronic annotation

Genes annotated directly (2):
- ANIA_04057 (RNA 5'-triphosphatase domain-containing protein): enables, IBA
- ANIA_07473 (uncharacterized protein): enables, IBA; IEA

GO term: mRNA guanylyltransferase activity
Catalysis of the reaction: GTP + (5')pp-Pur-mRNA = diphosphate + G(5')ppp-Pur-mRNA; G(5')ppp-Pur-mRNA is mRNA containing a guanosine residue linked 5' through three phosphates to the 5' position of the terminal residue.
Identifier: GO:0004484
Synonyms: GTP:mRNA guanylyltransferase activity
Parent terms: is a RNA guanylyltransferase activity
